microRNA set: UCCCUUU
Species: Gallus gallus
Database: miEAA, miRBase Seed family mature

microRNAs (2):
gga-miR-204, gga-miR-211
